# Rapid glucocorticoid signaling

Organism: Rattus norvegicus
Source: NCI-Nature Pathway Interaction Database, Enrichment Map gene sets
Note: members projected from human orthologs

Genes (7):
- Crh (corticotropin releasing hormone)
- Gnal (G protein subunit alpha L)
- Gnb1 (G protein subunit beta 1)
- Mapk11 (mitogen-activated protein kinase 11)
- Mapk14 (mitogen activated protein kinase 14)
- Mapk8 (mitogen-activated protein kinase 8)
- Mapk9 (mitogen-activated protein kinase 9)
